Organism: Homo sapiens
Source: DGIdb

Targets (4):
- S1PR1 (sphingosine-1-phosphate receptor 1): agonist; GuideToPharmacology
- S1PR3 (sphingosine-1-phosphate receptor 3): agonist; GuideToPharmacology
- S1PR4 (sphingosine-1-phosphate receptor 4): agonist; GuideToPharmacology
- S1PR5 (sphingosine-1-phosphate receptor 5): agonist; GuideToPharmacology

Compound: ASP4058
